Organism: Macaca mulatta
Source: Gene Ontology annotations
Aspect: biological process
Evidence codes: IEA electronic annotation

Genes annotated directly (1):
- ISL1 (ISL LIM homeobox 1): involved in, IEA

GO term: peripheral nervous system neuron axonogenesis
Generation of a long process from a neuron whose cell body resides in the peripheral nervous system. The axon carries action potential from the cell body towards target cells.
Identifier: GO:0048936
Parent terms: is a axonogenesis; part of peripheral nervous system neuron development
